Organism: Saccharomyces cerevisiae S288C
Source: Saccharomyces Genome Database phenotype annotations

Genes whose perturbation gives this phenotype (1):
- HSL7 (protein arginine N-methyltransferase): null, classical genetics, permissive temperature (28°C), no effect at 28 deg C but very poor growth observed at 37 deg C PMID:10407278

Phenotype: resistance to chemicals: normal (calcium dichloride)
Parent terms: is a resistance to chemicals: normal
